Organism: Homo sapiens
Source: miEAA, miRPathDB Reactome mature

microRNAs (1):
hsa-miR-4294

microRNA set: Defective SLC16A1 causes symptomatic deficiency in lactate transport (SDLT)
